# Hypersomnia

Organism: Homo sapiens
Source: Enrichr library GeDiPNet 2023
Set type: genes associated with a disease
Resource: http://gedipnet.bicnirrh.res.in/

Genes (20):
NKX2-5, TRPV4, TSHR, TG, FOXE1, DUOXA2, NCKAP5, SLC5A5, NKX2-1, TPO, DUOX2, PAX8, PRNP, SLC26A4, PTPA, GPR101, LINC02112, AIP, IYD, TDP2
